Organism: Mus musculus
Source: miEAA, GO Annotations indirect mature

microRNAs (13):
- mmu-miR-1187
- mmu-miR-1198-5p
- mmu-miR-297a-5p
- mmu-miR-297b-5p
- mmu-miR-297c-5p
- mmu-miR-466a-5p
- mmu-miR-466d-5p
- mmu-miR-466e-5p
- mmu-miR-466i-5p
- mmu-miR-466k
- mmu-miR-466l-5p
- mmu-miR-466p-5p
- mmu-miR-511-3p

microRNA set: monocarboxylate:sodium symporter activity (GO:0140161)
